# organic aciduria

Organism: Mus musculus
Source: Mouse Genome Informatics, Mammalian Phenotype annotations of single-gene genotypes

increased excretion of non-amino organic acids in urine

Genes whose perturbation gives this phenotype (4):
- Acads (acyl-Coenzyme A dehydrogenase, short chain): Acads<del-J>/Acads<del-J> PMID:2712823
- Adck2 (aarF domain containing kinase 2): Adck2<tm1(KOMP)Vlcg>/Adck2<+> PMID:31480808
- Mmut (methylmalonyl-Coenzyme A mutase): Mmut<tm1Cpv>/Mmut<tm1Cpv> PMID:19088183
- Sod2 (superoxide dismutase 2, mitochondrial): Sod2<tm1Cje>/Sod2<tm1Cje> PMID:9927656

Further genes annotated to more specific terms (6):
- Acadl (acyl-Coenzyme A dehydrogenase, long-chain)
- Agxt (alanine-glyoxylate aminotransferase)
- Gcdh (glutaryl-Coenzyme A dehydrogenase)
- Grhpr (glyoxylate reductase/hydroxypyruvate reductase)
- Slc1a1 (solute carrier family 1 (neuronal/epithelial high affinity glutamate transporter, system Xag), member 1)
- Slc52a3 (solute carrier protein family 52, member 3)

Identifier: MP:0030612
Parent terms: is a aciduria
Child terms with annotated genes: dicarboxylic aciduria (8)
